Colonic Polyps
Homo sapiens, Harmonizome dataset HuGE Navigator Gene-Phenotype Associations

abnormal tissue masses that protrude into the lumen of the colon and are tethered to the wall of the colon (Mammalian Phenotype Ontology, MP_0003269)

Set type: phenotype
Association: gene-phenotype associations by automated GWAS curation
Measurement: genetic association by text-mining

Genes (53):
IL6 HDAC3 CYP1A1 MGMT PRKN ALDH2 SMAD4 DNMT3B ERCC2 CXCL8 CYP1A2 PPARG TERT ADH1C NRAS IGF1R TNF PTGS2 XRCC1 KRAS PTGER2 VDR SULT1A1 IL1B F5
TRPM7 BRAF IGF1 GH1 ENG MLH1 IGFBP3 MYNN MUTYH PTGER4 MSH6 NAT1 PNKP BMPR1A TGFB1 CDH1 LTA OGG1 EPHX1 STK11 PTEN EGFR ERCC5 APC PTGS1
NAT2 SMAD7 PIK3CA
